intermediate filament polymerization
Bos taurus, Gene Ontology annotations

Assembly of intermediate filaments by the addition of component monomers to a filament. Polymerization of intermediate filament proteins results from interactions among several distinct binding sites on the constituent proteins. Nuclear lamin head-to-tail polymers arise from one such interaction. Deletion analysis localized the binding sites to the ends of the rod domain that are highly conserved among all intermediate filament proteins. Data indicate that one type of interaction in intermediate filament protein polymerization is the longitudinal binding of dimers via the conserved end segments of the coiled-coil rod domain.

Identifier: GO:0045107
Parent terms: is a intermediate filament polymerization or depolymerization; is a protein polymerization
Aspect: biological process
Evidence codes: ISS sequence or structural similarity

Genes annotated directly (1):
- KRT5 (keratin 5): involved in, ISS
